# Equatorial segment (subcellular location)

Organism: Homo sapiens
Source: Human Protein Atlas

Genes (82):
- ENSG00000256500
- DBNDD1 (dysbindin domain containing 1)
- ACTL9 (actin like 9)
- C7orf33 (chromosome 7 open reading frame 33)
- ARL2 (ARF like GTPase 2)
- UBA52 (ubiquitin A-52 residue ribosomal protein fusion product 1)
- SPAG8 (sperm associated antigen 8)
- TRIP13 (thyroid hormone receptor interactor 13)
- VPS37A (VPS37A subunit of ESCRT-I)
- IQCN (IQ motif containing N)
- SPAG16 (sperm associated antigen 16)
- RPS27A (ribosomal protein S27a)
- C2CD3 (C2 domain containing 3 centriole elongation regulator)
- UBC (ubiquitin C)
- KIF4A (kinesin family member 4A)
- CACNA1B (calcium voltage-gated channel subunit alpha1 B)
- TEKT3 (tektin 3)
- PSMD7 (proteasome 26S subunit, non-ATPase 7)
- KRT33B (keratin 33B)
- MSGN1 (mesogenin 1)
- HYDIN (HYDIN axonemal central pair apparatus protein)
- MAP4 (microtubule associated protein 4)
- MAP1B (microtubule associated protein 1B)
- DCST1 (DC-STAMP domain containing 1)
- CYC1 (cytochrome c1)
- DYNC2LI1 (dynein cytoplasmic 2 light intermediate chain 1)
- NDUFB11 (NADH:ubiquinone oxidoreductase subunit B11)
- CCDC91 (coiled-coil domain containing 91)
- CEP164 (centrosomal protein 164)
- HADHB (hydroxyacyl-CoA dehydrogenase trifunctional multienzyme complex subunit beta)
- EFHC1 (EF-hand domain containing 1)
- KIF4B (kinesin family member 4B)
- SPMIP6 (sperm microtubule inner protein 6)
- DNAL4 (dynein axonemal light chain 4)
- USH2A (usherin)
- SPESP1 (sperm equatorial segment protein 1)
- SORD (sorbitol dehydrogenase)
- MSH4 (mutS homolog 4)
- KRT34 (keratin 34)
- BBS9 (Bardet-Biedl syndrome 9)
- SPATA31A5 (SPATA31 subfamily A member 5)
- KRT31 (keratin 31)
- ITLN1 (intelectin 1)
- CATSPERT (catsper channel auxiliary subunit tau)
- CFAP20 (cilia and flagella associated protein 20)
- DNAAF6 (dynein axonemal assembly factor 6)
- DKKL1 (dickkopf like acrosomal protein 1)
- B9D1 (B9 domain containing 1)
- CLGN (calmegin)
- CACNA1S (calcium voltage-gated channel subunit alpha1 S)
- PLCB4 (phospholipase C beta 4)
- FAF1 (Fas associated factor 1)
- KLC1 (kinesin light chain 1)
- UBB (ubiquitin B)
- KRT33A (keratin 33A)
- SPAG17 (sperm associated antigen 17)
- CAPN11 (calpain 11)
- SPATA31A6 (SPATA31 subfamily A member 6)
- RAB11A (RAB11A, member RAS oncogene family)
- SPATA31A1 (SPATA31 subfamily A member 1)
- NSF (N-ethylmaleimide sensitive factor, vesicle fusing ATPase)
- RSPH9 (radial spoke head component 9)
- NDUFS4 (NADH:ubiquinone oxidoreductase subunit S4)
- ARL13B (ARF like GTPase 13B)
- DNAH3 (dynein axonemal heavy chain 3)
- KIF5C (kinesin family member 5C)
- SSX2IP (SSX family member 2 interacting protein)
- CACNA1G (calcium voltage-gated channel subunit alpha1 G)
- CDK5RAP2 (CDK5 regulatory subunit associated protein 2)
- SPATA31A7 (SPATA31 subfamily A member 7)
- IZUMO4 (IZUMO family member 4)
- LY6K (lymphocyte antigen 6 family member K)
- IZUMO3 (IZUMO family member 3)
- CLPX (caseinolytic mitochondrial matrix peptidase chaperone subunit X)
- ATG16L1 (autophagy related 16 like 1)
- SPMAP2 (sperm microtubule associated protein 2)
- MAG (myelin associated glycoprotein)
- PGPEP1L (pyroglutamyl-peptidase I like)
- SPATA31A3 (SPATA31 subfamily A member 3)
- DCDC2 (doublecortin domain containing 2)
- SPINK2 (serine peptidase inhibitor Kazal type 2)
- SPACA7 (sperm acrosome associated 7)
